RXRA (part 2 of 2)
Homo sapiens, Harmonizome dataset ENCODE Transcription Factor Targets

retinoid X receptor, alpha. Retinoid X receptors (RXRs) and retinoic acid receptors (RARs) are nuclear receptors that mediate the biological effects of retinoids by their involvement in retinoic acid-mediated gene activation. These receptors function as transcription factors by binding as homodimers or heterodimers to specific sequences in the promoters of target genes. The protein encoded by this gene is a member of the steroid and thyroid hormone receptor superfamily of transcriptional regulators. Alternative splicing of this gene results in multiple transcript variants. [provided by RefSeq, May 2014] (NCBI Entrez Gene Database, 6256)

Link: http://www.ncbi.nlm.nih.gov/gene/6256
Set type: transcription factor
Association: target gene-transcription factor associations by binding of transcription factor near transcription start site of gene
Measurement: transcription factor DNA-binding by ChIP-seq

Genes, continued:
MIR3180-4, MIR3180-5, MIR3187, MIR3188, MIR3189, MIR3190, MIR3191, MIR3193, MIR320C1, MIR330, MIR3529, MIR3618, MIR3648-1, MIR3649, MIR3654, MIR3675, MIR3687-1, MIR3917, MIR3935, MIR3936, MIR425, MIR4257, MIR4258, MIR4280, MIR4309,
MIR4313, MIR4317, MIR4323, MIR4429, MIR4437, MIR4439, MIR4442, MIR4449, MIR4453, MIR4453HG, MIR4461, MIR4462, MIR4470, MIR4472-2, MIR4485, MIR4492, MIR4493, MIR4505, MIR4516, MIR4519, MIR4521, MIR4530, MIR4638, MIR4645, MIR4647,
MIR4651, MIR4673, MIR4674, MIR4708, MIR4729, MIR4734, MIR4737, MIR4738, MIR4751, MIR4756, MIR4784, MIR4792, MIR4803, MIR484, MIR548AD, MIR549A, MIR554, MIR583, MIR589, MIR629, MIR636, MIR641, MIR647, MIR658, MIR663A,
MIR663B, MIR7-2, MIR7-3, MIR7-3HG, MIR760, MIR92B, MIR936, MIR941-1, MIR941-2, MIR941-3, MIR941-4, MIR99B, MIRLET7E, MIRLET7I, MISO1, MISP, MITD1, MIXL1, MLEC, MLLT10, MLLT6, MLXIPL, MLYCD, MMACHC, MMD,
MMP11, MMP15, MMP2, MMP23B, MMS22L, MNAT1, MNT, MNX1, MOB1A, MOB3A, MOB4, MOGAT1, MOGAT3, MORC3, MORF4L1, MPHOSPH10, MPLKIP, MPP4, MPV17L, MRGBP, MRM1, MRPL1, MRPL11, MRPL12, MRPL16,
MRPL17, MRPL18, MRPL20, MRPL23-AS1, MRPL24, MRPL30, MRPL34, MRPL36, MRPL38, MRPL4, MRPL44, MRPL45, MRPL45P2, MRPL46, MRPL53, MRPL57, MRPL58, MRPS11, MRPS18C, MRPS23, MRPS31, MRPS7, MSANTD3, MSH2, MSMB,
MST1, MST1L, MST1P2, MSTO2P, MSX1, MT2A, MTA3, MTCH1, MTCH2, MTERF1, MTF2, MTFR1, MTFR2, MTHFD1L, MTHFR, MTHFS, MTM1, MTMR14, MTMR4, MTMR6, MTNAP1, MTRF1L, MTRNR2L1, MTRNR2L10, MTRNR2L2,
MTRNR2L3, MTRNR2L4, MTRNR2L5, MTRNR2L6, MTRNR2L8, MTUS1, MTX3, MUC1, MUC20, MXRA8, MYADM, MYBL1, MYCBP2, MYCNOS, MYDGF, MYF6, MYH11, MYH14, MYH9, MYLIP, MYNN, MYO9B, MYOF, MYRF-AS1, MZB1,
MZT2A, MZT2B, N4BP2, N4BP2L1, N4BP3, NAA20, NAA40, NAA50, NAALAD2, NAALADL1, NAB2, NACC1, NADK, NAGPA, NAIP, NAMPT, NANP, NAPA, NAPG, NARS2, NAT1, NAT14, NAT8, NAT8B, NBEAL2,
NBN, NBPF10, NBPF11, NBPF15, NBPF7P, NBPF9, NBR1, NBR2, NCAM1, NCAPG, NCAPG2, NCAPH2, NCBP2, NCBP3, NCF1, NCF1B, NCF1C, NCKIPSD, NCOA2, NCOA4, NCOA7, NCRUPAR, NDE1, NDRG1, NDRG2,
NDUFA10, NDUFA13, NDUFA6, NDUFAF1, NDUFAF3, NDUFB10, NDUFB7, NDUFS1, NDUFS3, NDUFS4, NDUFS7, NDUFV1, NEAT1, NECTIN4, NEFH, NEK2, NEK7, NELFB, NEMF, NEURL2, NEXN, NFAT5, NFATC2, NFATC2IP, NFATC3,
NFATC4, NFE2, NFE2L2, NFIC, NFIL3, NFKB2, NFKBIA, NFX1, NFYA, NGEF, NGLY1, NHLRC1, NHLRC3, NHLRC4, NIBAN1, NIBAN2, NICN1, NID1, NIPAL2, NIPAL3, NIPBL, NIPSNAP2, NKAIN2, NKAP, NKAPP1,
NKD1, NKIRAS1, NKIRAS2, NLRP6, NME1, NME1-NME2, NME2, NMRAL1, NMRK2, NMU, NMUR1, NNMT, NOC4L, NOCT, NODAL, NOL11, NOL4L, NOL9, NOLC1, NOM1, NOMO1, NOMO2, NOMO3, NOP10, NOP14,
NOP14-AS1, NOP16, NOP56, NOP9, NOTCH1, NOTCH2, NOTCH2NLA, NOXA1, NPAS2, NPAS4, NPAT, NPC1, NPEPPS, NPHP4, NPIPB3, NPPA-AS1, NPPB, NQO2, NR0B2, NR1D1, NR1D2, NR1H2, NR1H4, NR1I3, NR2C1,
NR2C2AP, NR2F1, NR2F6, NR4A1, NR4A3, NR6A1, NRP1, NRSN2, NSD3, NSF, NSFL1C, NSL1, NSMCE2, NSMCE4A, NSUN5, NSUN5P1, NSUN5P2, NT5DC2, NT5E, NTMT2, NUAK1, NUDT15, NUDT4, NUDT4B, NUDT8,
NUF2, NUP153, NUP188, NUP205, NUP210L, NUP54, NUTF2, NUTM2A, NUTM2D, NVL, NXF1, NYAP1, OARD1, OBI1, OBSL1, OCEL1, OCRL, ODF2, OGDH, OGFOD2, OGFOD3, OGFR, OLFML3, OLMALINC, OMA1,
OR1D4, OR1D5, OR2L13, OR4F16, OR4F21, OR4F29, OR4F3, OR7E91P, ORAI1, ORM1, ORM2, ORMDL3, OSBPL11, OSBPL6, OSGIN1, OSGIN2, OSMR, OTOAP1, OTP, OTUD4, OTUD5, OTUD6B, OTUD7B, OXA1L, OXSM,
OXTR, P2RY11, P2RY8, PA2G4P4, PABPC1, PABPC1L, PABPC4, PACSIN3, PAF1, PAFAH1B3, PAFAH2, PAGR1, PAICS, PAIP2, PAK1IP1, PALM3, PAM, PANK2, PANK4, PAOX, PAPPA, PAQR4, PAQR7, PAQR8, PARG,
PARL, PARP16, PARP2, PARP3, PARP4, PARP8, PART1, PATL1, PATZ1, PAX7, PAXBP1, PBLD, PCBD2, PCBP1, PCBP1-AS1, PCBP2, PCCA, PCDH17, PCDH8, PCGF2, PCGF5, PCID2, PCIF1, PCK1, PCK2,
PCNA, PCNA-AS1, PCOLCE, PCOTH, PCSK1N, PCSK6, PCTP, PCYT2, PDAP1, PDCD1LG2, PDCD5, PDCL3, PDE12, PDE4A, PDE4D, PDE6G, PDE8A, PDF, PDGFC, PDHB, PDLIM1, PDPR, PDRG1, PDS5A, PDSS2,
PDX1, PDXDC1, PDXDC2P-NPIPB14P, PDXP, PDZD7, PDZK1, PEMT, PEPD, PER1, PERP, PEX13, PEX14, PEX16, PEX2, PEX3, PFDN1, PFKFB1, PFKFB4, PFN1, PFN1P2, PGAM5, PGC, PGD, PGLS, PGLYRP2,
PGM1, PGPEP1, PHAF1, PHB2, PHETA1, PHETA2, PHF10, PHF19, PHF8, PHKA1, PHKA2, PHLDA1, PHPT1, PHRF1, PHYH, PI4KAP1, PI4KAP2, PICALM, PIGG, PIGO, PIGY, PIH1D1, PIK3CB, PIK3R1, PILRB,
PIM1, PIM3, PIP4K2A, PITPNC1, PIWIL2, PKD1, PKD1P1, PKN1, PKN2, PKN3, PKNOX2, PKP4, PLA2G10, PLA2G2A, PLA2G2E, PLA2G6, PLAAT3, PLAGL2, PLAT, PLAU, PLCD3, PLCXD1, PLD1, PLEKHA1, PLEKHA2,
PLEKHA7, PLEKHA8, PLEKHA8P1, PLEKHG2, PLEKHG4, PLEKHG6, PLEKHJ1, PLEKHM1P1, PLEKHM3, PLG, PLGLA, PLGLB1, PLGLB2, PLIN1, PLIN2, PLK2, PLK3, PLOD2, PLPP2, PLPP4, PLS1, PLXNB1, PMM1, PMPCB, PMS2,
PMS2P1, PMS2P2, PMS2P4, PMS2P5, PNISR, PNKD, PNMA2, PNO1, PNPLA3, PNPLA6, PNPT1, PNRC2, PODXL, POFUT1, POFUT3, POLA2, POLD3, POLD4, POLDIP3, POLE, POLG, POLR2A, POLR2C, POLR2H, POLR2J,
POLR2J2, POLR2J3, POLR2J4, POLR2L, POLR3B, POLR3E, POM121, POM121C, POM121L10P, POM121L1P, POM121L8P, POM121L9P, POMP, POMT2, POMZP3, POP7, POPDC2, POR, POU2F1, POU2F2, POU2F3, PP14571, PPARD, PPAT, PPCDC,
PPIAL4A, PPIAL4C, PPIAL4D, PPIAL4E, PPIAL4F, PPIAL4G, PPIF, PPIL2, PPIP5K1, PPM1G, PPM1H, PPP1CA, PPP1R12B, PPP1R12C, PPP1R13B, PPP1R15B, PPP1R26, PPP1R27, PPP1R37, PPP1R3B, PPP1R3E, PPP1R9B, PPP4C, PPP6C, PPP6R1,
PPP6R3, PRAP1, PRDM1, PRDM10, PRDM10-DT, PRDM8, PRDX1, PRDX2, PRDX3, PRDX5, PRECSIT, PRELID3B, PRICKLE3, PRICKLE4, PRIM2, PRKAB2, PRKCD, PRKCE, PRKDC, PRLR, PRM1, PRMT3, PRMT5, PRND, PRODH2,
PROSER1, PROSER3, PRR14, PRR16, PRR19, PRR20A, PRR20B, PRR20C, PRR20D, PRR20E, PRR35, PRR5, PRR7, PRSS12, PRSS27, PRSS50, PRUNE1, PRXL2A, PSG1, PSG2, PSG3, PSG8, PSG9, PSMB1, PSMB3,
PSMC3IP, PSMD11, PSMD3, PSMD8, PSMD9, PSMF1, PSMG3, PTBP1, PTBP3, PTEN, PTGDR2, PTGES3, PTK2, PTK6, PTK7, PTMS, PTP4A2, PTPMT1, PTPN23, PTPN4, PTPN9, PTPRE, PTPRF, PTPRG, PTPRH,
PTPRU, PTTG2, PUM3, PUS1, PUS10, PVALEF, PVRIG, PWP2, PXK, PXMP2, PYGM, PYGO2, QPCTL, QPRT, QRICH1, R3HCC1, RAB11A, RAB11B, RAB11FIP5, RAB12, RAB17, RAB2B, RAB42, RAB5A, RAB5IF,
RAB6A, RABEP1, RABEP2, RABEPK, RABGAP1L, RABGEF1, RABGGTA, RABL2A, RABL2B, RAD1, RAD17, RAD18, RAD23A, RAD23B, RAD51, RAD51C, RAD51D, RAD51L3-RFFL, RAD52, RAD9B, RAF1, RAMP1, RAN, RANBP1, RANBP2,
RANBP3, RAP2C, RAPGEF1, RARA, RARB, RASA4, RASA4CP, RASGRP3, RASSF10, RASSF4, RASSF6, RASSF7, RASSF8, RAVER1, RB1CC1, RBAK, RBAK-RBAKDN, RBBP5, RBBP8NL, RBFOX2, RBIS, RBKS, RBL2, RBM15B, RBM17,
RBM28, RBM39, RBM45, RBM6, RBMS1, RBP4, RBPJ, RBSN, RBX1, RCAN3, RCAN3AS, RCBTB2, RCC1, RCCD1, RCOR1, RCOR3, RDH13, RDH5, REC8, RELL2, RELT, REPS1, RETREG3, RETSAT, REV1,
REV3L, REX1BD, REXO1L1P, REXO1L2P, REXO2, REXO4, RFC2, RFC4, RFC5, RFESD, RFK, RFX3, RGL2, RGN, RGPD2, RGPD5, RGPD6, RGPD8, RGS5, RGS9, RHBDF2, RHEB, RHEX, RHOBTB1, RHOBTB3,
RHOF, RHOG, RHOT1, RHOT2, RHOU, RHPN1, RHPN1-AS1, RIC8A, RIF1, RILP, RIMBP3, RIMBP3B, RIMBP3C, RIMOC1, RIN1, RIN2, RIN3, RIOX1, RIPK4, RIPOR3, RMND1, RMND5A, RMND5B, RMRP, RNASE2CP,
RNASE4, RNASE7, RNASEH1, RNASEH2C, RNASEK, RNASEK-C17orf49, RNASET2, RND3, RNF103-CHMP3, RNF111, RNF123, RNF125, RNF128, RNF138, RNF144A, RNF145, RNF149, RNF168, RNF207, RNF213, RNF216, RNF43, RNFT1, RNMT, RNPS1,
RNU11, RNU12, RNU4ATAC, ROCK1P1, ROCK2, ROGDI, ROM1, ROPN1, ROPN1B, RPA1, RPH3AL, RPL10A, RPL11, RPL12, RPL13, RPL15, RPL17, RPL17-C18orf32, RPL18, RPL21, RPL21P28, RPL23AP53, RPL23AP7, RPL26, RPL27,
RPL27A, RPL29, RPL3, RPL32, RPL35, RPL35A, RPL36, RPL37, RPL38, RPL39L, RPL41, RPL7L1, RPN1, RPP14, RPPH1, RPS10, RPS10-NUDT3, RPS11, RPS12, RPS14, RPS15, RPS16, RPS17, RPS19, RPS20,
RPS23, RPS29, RPS3A, RPS6KB2, RPS7, RPS8, RPSA, RRAD, RRAGA, RRAS, RRM1, RRN3, RRN3P1, RRN3P2, RRN3P3, RRP1, RRP7A, RRP9, RSAD1, RSBN1L, RSPH6A, RSPRY1, RTF2, RTL10, RTL8A,
RTN4, RTTN, RUFY2, RUMY1, RUMY2, RUMY4, RUNX1T1, RUNX3, RUSC2, RUSF1, RWDD1, RWDD3, S100A10, S100A13, S100A2, S100P, SAA4, SAAL1, SAC3D1, SACK1C, SACK1D, SACK1G, SACM1L, SAMD1, SAMD14,
SAMD4A, SAMM50, SARM1, SAT1, SAT2, SAXO2, SAYSD1, SBDS, SBDSP1, SBK3, SCAF1, SCAF11, SCAMP1, SCAMP3, SCAND1, SCAP, SCARA3, SCARNA17, SCARNA2, SCARNA27, SCD, SCIN, SCMH1, SCNM1, SCNN1A,
SCO2, SCOC, SCRIB, SCRN2, SCRT1, SDCBP2, SDHAP1, SDHAP2, SDHAP3, SDHB, SEC13, SEC14L4, SEC23A, SEC31A, SEH1L, SELENOH, SELENOI, SELENOM, SELENOP, SELENOW, SEMA3C, SEMA4C, SEMA4G, SEPHS2, SEPTIN2,
SEPTIN7P2, SEPTIN7P9, SERF2, SERGEF, SERHL2, SERPINA1, SERPINA11, SERPINA3, SERPINA6, SERPINA7, SERPINB1, SERPINB6, SERPINB9, SERPINC1, SERPIND1, SERPINE1, SERPINF1, SERPINF2, SERPING1, SERTAD2, SERTAD4, SERTAD4-AS1, SETBP1, SETD1B, SF3A2,
SF3A3, SF3B2, SF3B3, SF3B6, SFT2D3, SFXN3, SFXN4, SGK2, SGMS1, SH2B1, SH2D4A, SH2D7, SH3BGRL2, SH3GL1, SH3PXD2A, SH3RF1, SHARPIN, SHC1, SHCBP1, SHF, SHFL, SHH, SHLD2P1, SHLD2P3, SHPK,
SIPA1, SIRT1, SIRT5, SIX5, SKA3, SKIDA1, SKIL, SKP2, SLBP, SLC10A2, SLC11A2, SLC12A5, SLC13A5, SLC16A11, SLC16A5, SLC16A6, SLC17A2, SLC17A9, SLC20A1, SLC20A2, SLC22A10, SLC22A3, SLC22A31, SLC22A7, SLC22A9,
SLC25A1, SLC25A10, SLC25A16, SLC25A18, SLC25A20, SLC25A23, SLC25A29, SLC25A33, SLC25A34, SLC25A35, SLC25A39, SLC25A44, SLC25A45, SLC25A46, SLC25A47, SLC25A51, SLC25A6, SLC26A1, SLC27A5, SLC28A3, SLC29A4, SLC2A2, SLC2A4RG, SLC2A8, SLC30A1,
SLC30A10, SLC30A4, SLC32A1, SLC33A1, SLC34A3, SLC35A3, SLC35B1, SLC35D1, SLC35D2, SLC35E2A, SLC35E2B, SLC35F5, SLC36A1, SLC37A3, SLC38A7, SLC39A13, SLC39A14, SLC39A3, SLC40A1, SLC43A2, SLC44A1, SLC45A4, SLC4A8, SLC51A, SLC51B,
SLC52A1, SLC5A5, SLC60A2, SLC66A1, SLC67A1, SLC68A1, SLC71A2, SLC71A3P, SLC7A10, SLC7A5, SLC7A5P1, SLC7A5P2, SLC7A6, SLC8A2, SLC9A1, SLC9A3-OT1, SLC9B2, SLC9D1, SLCO2A1, SLCO2B1, SLMAP, SLMO2-ATP5E, SLX1A, SLX1A-SULT1A3, SLX1B,
SLX1B-SULT1A4, SLX9, SMA4, SMAD4, SMAD6, SMAD7, SMARCA1, SMARCC2, SMARCD1, SMARCD2, SMC5, SMCR8, SMDT1, SMG1, SMG7, SMG7-AS1, SMIM20, SMIM29, SMN1, SMN2, SMOC1, SMPD1, SMPD4, SMYD4, SNAP25,
SNAP47, SNAPC2, SNAPC5, SNAR-A1, SNAR-A10, SNAR-A11, SNAR-A12, SNAR-A13, SNAR-A14, SNAR-A2, SNAR-A3, SNAR-A4, SNAR-A5, SNAR-A6, SNAR-A7, SNAR-A8, SNAR-A9, SNAR-B1, SNAR-B2, SNAR-C1, SNAR-C2, SNAR-C3, SNAR-C4, SNAR-C5, SNAR-D,
SNHG3, SNHG7, SNHG8, SNORA13, SNORA17A, SNORA17B, SNORA24, SNORA26, SNORA37, SNORA3A, SNORA41, SNORA57, SNORA67, SNORA71D, SNORA7A, SNORD101, SNORD110, SNORD121B, SNORD12B, SNORD12C, SNORD17, SNORD1A, SNORD1B, SNORD1C, SNORD2,
SNORD22, SNORD31, SNORD35B, SNORD42A, SNORD43, SNORD46, SNORD4B, SNORD51, SNORD54, SNORD55, SNORD58A, SNORD58B, SNORD68, SNORD74, SNORD75, SNRPA, SNRPA1, SNRPB, SNRPB2, SNRPC, SNRPD2, SNRPD3, SNRPE, SNRPF, SNTB1,
SNUPN, SNX16, SNX17, SNX18, SNX24, SNX27, SNX29, SNX3, SNX5, SNX6, SOAT2, SOCS2, SOCS3, SOCS4, SOCS5, SORL1, SOWAHD, SOX12, SP100, SP3, SP5, SPAG4, SPAG7, SPANXB1, SPATA2,
SPCS1, SPCS2, SPDL1, SPDYE1, SPDYE2, SPDYE2B, SPDYE3, SPDYE6, SPDYE7P, SPDYE8, SPEN, SPEN-AS1, SPHK1, SPHK2, SPIN1, SPNS1, SPPL2A, SPR, SPRED1, SPRED2, SPRY1, SPRY2, SPRYD4, SPSB2, SPTBN1,
SQLE, SRA1, SRARP, SRCAP, SRD5A3, SREBF1, SRF, SRGAP2B, SRI, SRP14, SRP19, SRP54, SRRM3, SRRT, SRSF1, SRSF10, SRSF2, SRSF3, SRSF4, SRSF7, SRXN1, SSBP1, SSBP2, SSC4D, SSC5D,
SSR3, SSTR5, SSUH2, ST13, ST13P4, ST3GAL2, ST3GAL6, ST6GAL1, ST6GALNAC3, STAG1, STAG3L1, STAG3L2, STAG3L3, STAG3L4, STAM2, STAP2, STAT1, STAT3, STAT5B, STC2, STK10, STK11, STK11IP, STK16, STK17A,
STK39, STMN1, STN1, STOM, STOML1, STON1, STON1-GTF2A1L, STPG1, STPG2, STRA6, STRA8, STRADA, STRN, STT3B, STX10, STX16, STX16-NPEPL1, STX18, STX1A, STX3, STYX, STYXL1, SUDS3, SUGCT, SULT1A1,
SULT1A2, SULT1A3, SULT1A4, SULT2A1, SULT2B1, SUMO2, SUN2, SUN5, SUPT4H1, SUPT5H, SURF6, SUSD3, SUZ12, SVIL, SYCE2, SYNGR2, SYNJ2, SYNPO, SYT1, SYTL3, TAB2, TACC3, TACO1, TADA1, TAF1D,
TAF3, TAF5, TAF6, TAF6L, TAF8, TAF9, TAGLN2, TAOK3, TARS1, TAS1R1, TATDN3, TBC1D1, TBC1D10B, TBC1D10C, TBC1D25, TBC1D3, TBC1D3C, TBC1D3F, TBC1D3H, TBC1D3P1-DHX40P1, TBC1D3P2, TBC1D4, TBC1D5, TBCEL, TBL1X,
TBL1XR1, TBL3, TBP, TBPL1, TBX2, TBX3, TBX4, TBX6, TCAF1, TCAF2, TCEA1, TCEA2, TCEAL8, TCF7, TCF7L1, TCHP, TCIRG1, TCP1, TCP10L3, TCTN3, TDRD7, TEAD1, TECPR1, TEFM, TEKT4P2,
TEN1, TEN1-CDK3, TENT5B, TESMIN, TET2, TEX10, TEX14, TF, TFB1M, TFCP2, TFDP1, TFEB, TFPI2, TFR2, TGFB1, TGFB1I1, TGFBR2, TGIF2, TGIF2-RAB5IF, TGS1, THAP1, THEM4, THOC1, THOC2, THOC3,
THOC6, THPO, THUMPD3, TIA1, TIGD1, TIGD2, TIMM13, TIMM23, TIMM29, TIMM50, TIMMDC1, TINAGL1, TIPARP, TIPARP-AS1, TIPE2, TIPIN, TIPRL, TJP2, TK1, TLCD1, TLCD2, TLCD4-RWDD3, TLE1, TLE3, TLE6,
TLN1, TLR5, TLX2, TM7SF2, TM7SF3, TM9SF1, TMA16, TMBIM1, TMBIM4, TMBIM6, TMCO6, TMED1, TMEM101, TMEM102, TMEM105, TMEM123, TMEM126A, TMEM127, TMEM129, TMEM135, TMEM140, TMEM141, TMEM14B, TMEM167B, TMEM170A,
TMEM179B, TMEM183A, TMEM183BP, TMEM184A, TMEM191A, TMEM191B, TMEM191C, TMEM198B, TMEM205, TMEM216, TMEM230, TMEM234, TMEM239, TMEM245, TMEM248, TMEM256, TMEM256-PLSCR3, TMEM259, TMEM263, TMEM270, TMEM277P, TMEM37, TMEM41A, TMEM41B, TMEM51,
TMEM51-AS1, TMEM53, TMEM59L, TMEM68, TMEM72-AS1, TMEM86A, TMEM86B, TMEM87B, TMIGD1, TMPO, TMT1A, TNC, TNFAIP1, TNFAIP3, TNFAIP8L2-SCNM1, TNFRSF12A, TNFRSF13C, TNFRSF19, TNFRSF21, TNFSF15, TNFSF4, TNIK, TNP2, TNPO3, TNRC18,
TNS1, TNS3, TNS4, TOB1, TOB2, TOM1L2, TOMM20, TOMM22, TOMM40L, TOP1MT, TOP2A, TOP2B, TOP3A, TOP3B, TOP6BL, TOR1A, TOR1AIP1, TOR2A, TOX4, TP53I3, TP53INP1, TP53INP2, TP53TG3, TP53TG3B, TP53TG3C,
TPCN1, TPI1P2, TPRA1, TPRKB, TPST2, TPT1, TPTE, TPTE2P1, TPTE2P6, TRA2B, TRAF3IP2-AS1, TRAF4, TRAM1, TRAPPC10, TRAPPC12, TRAPPC3, TRAPPC6B, TRAPPC8, TRAPPC9, TRDMT1, TRERF1, TRIB1, TRIB3, TRIM16, TRIM25,
TRIM32, TRIM34, TRIM38, TRIM41, TRIM44, TRIM47, TRIM59, TRIM6, TRIM6-TRIM34, TRIM71, TRIM8, TRIOBP, TRIP10, TRIP11, TRIP12, TRIP4, TRMT1, TRMT112, TRMT2A, TRMT6, TRNAU1AP, TRNP1, TSACC, TSEN54, TSFM,
TSKU, TSLIG2, TSN, TSNAX, TSNAX-DISC1, TSPAN15, TSPAN4, TSPO2, TSPOAP1, TSPY1, TSPY2, TSPY3, TSPY4, TSPY8, TSPYL2, TSR3, TSSC4, TSSK6, TSTD1, TTC12, TTC28, TTC33, TTC4, TTC8, TTI2,
TTLL4, TTLL9, TTR, TTTY20, TUBA1B, TUBB4B, TUBBP5, TUBG1, TUBG2, TUBGCP3, TULP1, TUSC2, TUT1, TUT7, TVP23B, TVP23C, TVP23C-CDRT4, TWF2, TXNDC11, TXNDC15, TXNDC5, TXNIP, TYROBP, TYW1, TYW1B,
TYW3, U2AF2, U2SURP, UAP1, UBA6, UBAP1, UBB, UBC, UBE2H, UBE2K, UBE2L3, UBE2M, UBE2Q2P1, UBE2Q2P2, UBE2S, UBE3D, UBE4B, UBFD1, UBOX5, UBQLN4, UBR2, UBXN6, UCKL1, UCN2, UGGT1,
UGT2A3, UGT2B11, UGT2B28, UGT2B4, UGT2B7, UHRF2, ULK3, ULK4, ULK4P1, ULK4P2, ULK4P3, UMPS, UNC45A, UNC5CL, UNC5D, UNC93A, UNK, UPF2, UPF3A, UPK2, UPP1, UQCC4, UQCRH, UQCRQ, URGCP-MRPS24,
UROC1, UROS, USE1, USP1, USP15, USP3, USP31, USP32, USP36, USP37, USP42, USP48, USP5, USP9X, USPL1, UTP14C, UTP18, UTP3, UTP6, VAMP2, VAMP5, VAMP8, VASN, VAT1, VBP1,
VCF1, VCF2, VCL, VDAC2, VEGFA, VEZF1, VIM, VMO1, VNN3P, VOPP1, VPS13D, VPS18, VPS26C, VPS28, VPS29, VPS33A, VPS35L, VPS36, VPS37C, VPS37D, VPS4B, VPS50, VPS54, VPS72, VPS9D1,
VRK2, VTA1, VTN, VTRNA1-1, VTRNA1-2, VTRNA1-3, VWCE, WARS1, WASH2P, WASH3P, WASH5P, WASH7P, WASHC1, WASHC2A, WASHC2C, WASHC5, WDFY1, WDFY2, WDHD1, WDR1, WDR11, WDR12, WDR25, WDR27, WDR36,
WDR43, WDR45, WDR45B, WDR48, WDR55, WDR7, WDR70, WDR74, WDR76, WDR81, WDR88, WDR90, WEE1, WFDC2, WFIKKN1, WHAMMP2, WHAMMP3, WIZ, WNK1, WNK4, WNT2B, WRAP73, WWOX, WWTR1-AS1, XBP1,
XKR7, XKR9, XPNPEP3, XPOT, XRRA1, XTBD1, YAP1, YBX2, YDJC, YIF1B, YIPF2, YJU2, YTHDF2, YWHAQ, YY1, YY1AP1, ZBED4, ZBTB11, ZBTB20, ZBTB21, ZBTB37, ZBTB4, ZBTB40, ZBTB42, ZBTB45,
ZBTB7B, ZC2HC1C, ZC3H10, ZC3H6, ZC3H7A, ZCCHC14, ZCCHC3, ZCCHC4, ZCCHC8, ZCWPW1, ZDHHC4, ZER1, ZFAND2B, ZFAND3, ZFAS1, ZFAT, ZFP1, ZFP36L1, ZFP36L2, ZFP62, ZFPM1, ZFTA, ZFYVE26, ZFYVE27, ZGPAT,
ZGRF1, ZHX1, ZHX1-C8orf76, ZHX2, ZKSCAN2, ZKSCAN5, ZMIZ1, ZMPSTE24, ZMYND8, ZNF101, ZNF117, ZNF124, ZNF165, ZNF212, ZNF219, ZNF236, ZNF250, ZNF271P, ZNF276, ZNF28, ZNF286A, ZNF286B, ZNF292, ZNF3, ZNF318,
ZNF326, ZNF335, ZNF337, ZNF341, ZNF346, ZNF354A, ZNF354B, ZNF395, ZNF436, ZNF44, ZNF440, ZNF443, ZNF444, ZNF445, ZNF446, ZNF468, ZNF474, ZNF491, ZNF503, ZNF503-AS2, ZNF507, ZNF518A, ZNF554, ZNF555, ZNF562,
ZNF576, ZNF581, ZNF584, ZNF593, ZNF596, ZNF611, ZNF620, ZNF623, ZNF639, ZNF658, ZNF664, ZNF664-RFLNA, ZNF670, ZNF670-ZNF695, ZNF674, ZNF687, ZNF7, ZNF700, ZNF703, ZNF705G, ZNF706, ZNF710, ZNF717, ZNF721, ZNF740,
ZNF746, ZNF747, ZNF76, ZNF767P, ZNF768, ZNF780B, ZNF781, ZNF784, ZNF789, ZNF792, ZNF799, ZNF800, ZNF813, ZNF823, ZNF827, ZNF839, ZNF846, ZNFX1, ZNG1A, ZNG1B, ZNG1C, ZNG1E, ZNG1F, ZNHIT2, ZNRF1,
ZNRF2P1, ZNRF2P2, ZNRF3, ZSCAN1, ZSCAN30, ZSWIM4, ZSWIM6, ZYX
